Organism: Homo sapiens
Source: miEAA, GO Annotations indirect mature

microRNAs (20):
- hsa-miR-3150b-5p
- hsa-miR-548aw
- hsa-miR-3150a-5p
- hsa-miR-26b-5p
- hsa-miR-503-5p
- hsa-miR-4775
- hsa-miR-18a-5p
- hsa-miR-552-5p
- hsa-miR-3160-5p
- hsa-miR-181b-5p
- hsa-miR-548g-5p
- hsa-miR-1468-3p
- hsa-miR-590-3p
- hsa-miR-548x-5p
- hsa-miR-548f-5p
- hsa-miR-19a-3p
- hsa-miR-548aj-5p
- hsa-miR-19b-3p
- hsa-miR-576-3p
- hsa-miR-106b-5p

microRNA set: positive regulation of ERK1 and ERK2 cascade via TNFSF11-mediated signaling (GO:0071848)
